# MP:0011521 decreased placental labyrinth size

Organism: Mus musculus
Source: Enrichr library MGI Mammalian Phenotype 2017
Set type: genes associated with a phenotype

Genes (16):
Akt1, Alkbh1, Arap3, C3, Cdh1, Cited1, Gjb2, Gjb3, Grb2, Lama5, Llgl2, Mapk14, Ppard, Ptp4a2, Rgcc, Ssr3
